Compounds and their targets, Probes & Drugs
Organism: Homo sapiens

CHEMBL3609742: GRM4 (cellular pActivity 8.49)
foliglurax: GRM4 (positive allosteric modulator; cellular pActivity 7.1; drug target)
CHPG: GRM5 (agonist)
VU0092273: GRM5 (agonist, allosteric modulator; biochemical pActivity 8.0; cellular pActivity 6.57)
VU0424465: GRM5 (agonist, allosteric modulator; biochemical pActivity 8.82; cellular pActivity 7.18)
M-MPEP: GRM5 (allosteric modulator, antagonist; biochemical pActivity 8.4; cellular pActivity 8.0)
DIPRAGLURANT: GRM5 (allosteric modulator, modulator; biochemical pActivity 7.7; cellular pActivity 7.7; drug target)
SP203: GRM5 (allosteric modulator; biochemical pActivity 10.44)
VU0364289: GRM5 (allosteric modulator; biochemical pActivity 5.8; cellular pActivity 5.8)
CPPZ: GRM5 (allosteric modulator; biochemical pActivity 6.3; cellular pActivity 6.26)
CPPHA: GRM5 (allosteric modulator; biochemical pActivity 6.3; cellular pActivity 6.56)
NCFP: GRM5 (allosteric modulator; biochemical pActivity 6.43; cellular pActivity 6.67)
Br-5MPEPy: GRM5 (allosteric modulator; biochemical pActivity 6.52)
M-5MPEP: GRM5 (allosteric modulator; biochemical pActivity 6.52)
VU0361747: GRM5 (allosteric modulator; biochemical pActivity 6.7)
PD047858: GRM5 (allosteric modulator; biochemical pActivity 6.7)
VU0360172: GRM5 (allosteric modulator; biochemical pActivity 6.8; cellular pActivity 7.41)
compound 27 [PMID: 20598884]: GRM5 (allosteric modulator; biochemical pActivity 7.02; cellular pActivity 7.02)
VU0366058: GRM5 (allosteric modulator; biochemical pActivity 7.06; cellular pActivity 7.04)
compound 10 [PMID: 15482908]: GRM5 (allosteric modulator; biochemical pActivity 7.11)
PMID20598884C8: GRM5 (allosteric modulator; biochemical pActivity 7.11; cellular pActivity 7.11)
PMID17189691C42: GRM5 (allosteric modulator; biochemical pActivity 7.12)
VU0404251: GRM5 (allosteric modulator; biochemical pActivity 7.15; cellular pActivity 7.16)
VU 0409551: GRM5 (allosteric modulator; biochemical pActivity 7.1; cellular pActivity 6.63)
PTeB: GRM5 (allosteric modulator; biochemical pActivity 7.2)
PMID21927650C18: GRM5 (allosteric modulator; biochemical pActivity 7.21)
LSN2814617: GRM5 (allosteric modulator; biochemical pActivity 7.28)
PMID17936624C36: GRM5 (allosteric modulator; biochemical pActivity 7.29; cellular pActivity 6.46)
VU 29: GRM5 (allosteric modulator; biochemical pActivity 7.33; cellular pActivity 7.28)
PMID21295468C47: GRM5 (allosteric modulator; biochemical pActivity 7.3; cellular pActivity 7.3)
VU0240382: GRM5 (allosteric modulator; biochemical pActivity 7.3; cellular pActivity 7.35)
PMID23434029C53: GRM5 (allosteric modulator; biochemical pActivity 7.4)
PMID14697765C11a: GRM5 (allosteric modulator; biochemical pActivity 7.4)
PMID19931453C16m: GRM5 (allosteric modulator; biochemical pActivity 7.46; cellular pActivity 7.44)
LSN 2463359: GRM5 (allosteric modulator; biochemical pActivity 7.48); SIGMAR1 (biochemical pActivity 5.96); CHRM2 (biochemical pActivity 5.17)
VU 0357121: GRM5 (allosteric modulator; biochemical pActivity 7.48; cellular pActivity 7.48)
GSK2210875: GRM5 (allosteric modulator; biochemical pActivity 7.4; cellular pActivity 7.4)
PMID15686941C13: GRM5 (allosteric modulator; biochemical pActivity 7.55; cellular pActivity 7.55)
[3H]methoxymethyl-MTEP: GRM5 (allosteric modulator; biochemical pActivity 7.6)
PMID23357634C24d: GRM5 (allosteric modulator; biochemical pActivity 7.64)
